Set: Regulation of Protein Modification by Small Protein Conjugation or Removal (GO:1903320)
Species: Homo sapiens
Database: Enrichr library GO Biological Process 2026
Set type: genes annotated to a Gene Ontology biological process
Resource: http://www.geneontology.org/

Genes (29):
COPS7A, COPS6, DCUN1D2, DCUN1D1, COPS7B, GPS1, COPS8, PINK1, WASHC1, HSPA1B, COPS4, HSP90AA1, DAXX, HIF1A, DCUN1D5, PRKN, CTNNB1, DNAJB2, ITCH, COPS2, COPS5, COPS3, HSPA1A, TGFBR1, UBQLN1,
HSP90AB1, EGR1, EPAS1, DCUN1D3
